succinate transport
Dictyostelium discoideum, Gene Ontology annotations

The directed movement of succinate, the dianion of ethane dicarboxylic acid, into, out of or within a cell, or between cells, by means of some agent such as a transporter or pore.

Identifier: GO:0015744
Parent terms: is a C4-dicarboxylate transport
Child terms with annotated genes: succinate transmembrane transport (2)
Aspect: biological process
Evidence codes: IBA biological aspect of ancestor; ISS sequence or structural similarity

Genes annotated directly (1):
- mcfZ (mitochondrial substrate carrier family protein): acts upstream of or within, ISS | involved in, IBA

Further genes annotated to more specific terms (1):
ucpC
